Organism: Homo sapiens
Source: Enrichr library Rummagene transcription factors
Set type: gene sets mined from supplementary tables of open-access papers
Resource: https://rummagene.com/

Genes (31):
- CCDC180 (coiled-coil domain containing 180)
- SULF1 (sulfatase 1)
- MICOS10-NBL1 (MICOS10-NBL1 readthrough)
- NXF2B (nuclear RNA export factor 2B)
- TACSTD2 (tumor associated calcium signal transducer 2)
- TSSK2 (testis specific serine kinase 2)
- IGFBP3 (insulin like growth factor binding protein 3)
- GABRR1 (gamma-aminobutyric acid type A receptor subunit rho1)
- CA9 (carbonic anhydrase 9)
- SULT1A4 (sulfotransferase family 1A member 4)
- LGR6 (leucine rich repeat containing G protein-coupled receptor 6)
- SULT1A1 (sulfotransferase family 1A member 1)
- MEST (mesoderm specific transcript)
- FMC1 (formation of mitochondrial complex V assembly factor 1)
- HP (haptoglobin)
- FMC1-LUC7L2 (FMC1-LUC7L2 readthrough)
- HBD (hemoglobin subunit delta)
- CNTF (ciliary neurotrophic factor)
- CD93 (CD93 molecule)
- PPIB (peptidylprolyl isomerase B)
- PLA2G4B (phospholipase A2 group IVB)
- SULT1A2 (sulfotransferase family 1A member 2)
- CXCR4 (C-X-C motif chemokine receptor 4)
- SULT1A3 (sulfotransferase family 1A member 3)
- NXF2 (nuclear RNA export factor 2)
- NBL1 (NBL1, DAN family BMP antagonist)
- HPR (haptoglobin-related protein)
- APLNR (apelin receptor)
- MUC4 (mucin 4, cell surface associated)
- HBB (hemoglobin subunit beta)
- JMJD7-PLA2G4B (JMJD7-PLA2G4B readthrough)

Gene set: PMC9805873-Supp Data.xlsx-dCas9-SALL1-SDS3 PPIB Pool-Id SALL1
Study: PMC9805873
